Compound: TIRAMSETIV
Species: Homo sapiens
Database: DGIdb

Targets (5):
- TNNC2 (troponin C2, fast skeletal type): TdgClinicalTrial
- TNNC1 (troponin C1, slow skeletal and cardiac type): TdgClinicalTrial
- TNNT2 (troponin T2, cardiac type): TdgClinicalTrial
- TNNI2 (troponin I2, fast skeletal type): TdgClinicalTrial
- TNNI1 (troponin I1, slow skeletal type): TdgClinicalTrial
